heterotrimeric G-protein complex assembly
Gallus gallus, Gene Ontology annotations

The aggregation, arrangement and bonding together of a set of components to form a heterotrimeric G-protein complex.

Identifier: GO:1902605
Synonyms: heterotrimeric G-protein complex formation
Parent terms: is a protein-containing complex assembly
Aspect: biological process
Evidence codes: IBA biological aspect of ancestor

Genes annotated directly (1):
- PDCL (phosducin like): involved in, IBA
